neuronal ceroid lipofuscinosis 10
Rattus norvegicus, Rat Genome Database disease ontology annotations

A neuronal ceroid lipofuscinosis that has material basis in homozygous or compound heterozygous mutation in the CTSD gene on chromosome 11p15.

Identifier: DOID:0110725
Synonyms: cathepsin D deficiency; Ceroid Lipofuscinosis, Neuronal, Cathepsin D-Deficient; CLN10; congenital neuronal ceroid lipofuscinosis; CTSD-RELATED DISORDER; neuronal ceroid lipofuscinosis due to cathepsin D deficiency
Parent terms: is a autosomal recessive disease; is a neuronal ceroid lipofuscinosis
Evidence codes: ISO sequence orthology; ISS sequence or structural similarity

Genes annotated directly (1):
- Ctsd (cathepsin D): ISO from CTD; ISO from OMIM; ISO from ClinVar PMID:16670177; 1 more
